# Complement deficiency disease

Organism: Homo sapiens
Source: DisGeNET, all sources
Class: Disease or Syndrome

Score 0.3 or more (33):
- C7 (complement C7)
- C4A (complement C4A (Chido/Rodgers blood group))
- C5 (complement C5)
- C6 (complement C6)
- CFD (complement factor D)
- MASP2 (MBL associated serine protease 2)
- C2 (complement C2)
- SERPING1 (serpin family G member 1)
- C9 (complement C9)
- CFI (complement factor I)
- CFB (complement factor B)
- C1QA (complement C1q A chain)
- C1QB (complement C1q B chain)
- C1QC (complement C1q C chain)
- C1R (complement C1r)
- C1S (complement C1s)
- C3 (complement C3)
- C4B (complement C4B (Chido/Rodgers blood group))
- C8A (complement C8 alpha chain)
- C8B (complement C8 beta chain)
- C8G (complement C8 gamma chain)
- CD59 (CD59 molecule (CD59 blood group))
- CD55 (CD55 molecule (Cromer blood group))
- CFH (complement factor H)
- CFHR1 (complement factor H related 1)
- CFHR2 (complement factor H related 2)
- CD46 (CD46 molecule)
- CFP (complement factor properdin)
- THBD (thrombomodulin)
- FCN3 (ficolin 3)
- CFHR4 (complement factor H related 4)
- CFHR3 (complement factor H related 3)
- CFHR5 (complement factor H related 5)

Score 0.1 to 0.3 (2):
- DNASE1L3 (deoxyribonuclease 1L3)
- SLC7A7 (solute carrier family 7 member 7)

Score below 0.1, mostly text-mined (7):
- MTA2 (metastasis associated 1 family member 2)
- CALR (calreticulin)
- ACE (angiotensin I converting enzyme)
- IL1A (interleukin 1 alpha)
- IL1B (interleukin 1 beta)
- IL1RN (interleukin 1 receptor antagonist)
- TRIM21 (tripartite motif containing 21)

UMLS: C0272242
